Organism: Homo sapiens
Source: Rat Genome Database disease ontology annotations
Evidence codes: EXP inferred from experiment; IAGP association of genotype and phenotype

Genes annotated directly (1):
- DHH (desert hedgehog signaling molecule): EXP from CTD; IAGP from ClinVar; IAGP from OMIM; 3 more

Disease: 46,XY sex reversal 7
A 46 XY sex reversal characterized by an XY karyotype, phenotypically female genitalia and failure to develop secondary sexual characteristics at puberty including menstruation that has material basis in homozygous or compound heterozygous mutation in DHH on chromosome 12q13.12.
Identifier: DOID:0111774
Synonyms: DHH-related 46,XY gonadal dysgenesis, complete; DHH-related 46,XY gonadal dysgenesis, complete or partial; DHH-related 46,XY sex reversal, partial or complete; GDXYM; SRXY7; XY gonadal dysgenesis, male limited
Parent terms: is a autosomal recessive disease; is a 46,XY complete gonadal dysgenesis
